Organism: Homo sapiens
Source: miEAA, miRTarBase mature

microRNAs (28):
- hsa-miR-454-3p
- hsa-miR-134-5p
- hsa-miR-6080
- hsa-miR-548f-5p
- hsa-miR-301b-3p
- hsa-miR-130a-3p
- hsa-miR-3118
- hsa-miR-1468-3p
- hsa-miR-548aj-5p
- hsa-miR-4659b-3p
- hsa-miR-130b-3p
- hsa-miR-19a-3p
- hsa-miR-3164
- hsa-miR-3163
- hsa-miR-4778-3p
- hsa-miR-3666
- hsa-miR-4671-3p
- hsa-miR-548g-5p
- hsa-miR-1305
- hsa-miR-548x-5p
- hsa-miR-19b-3p
- hsa-miR-4659a-3p
- hsa-miR-4295
- hsa-miR-6820-3p
- hsa-miR-92a-3p
- hsa-miR-539-3p
- hsa-miR-301a-3p
- hsa-miR-548aw

microRNA set: USP13
